# NIHOVCAR3_OVARY

Organism: Homo sapiens
Source: Harmonizome dataset CCLE Cell Line Proteomics
Set type: cell line
Association: gene-cell line associations by differential expression of genes across cell lines
Measurement: protein expression by mass spectrometry

High-Grade Serous Ovarian Cancer cell line (Cancer Cell Line Encyclopedia)

Genes (308):
DCAF10 MYH11 ADCY5 FBXL17 TMEM267 RANGRF RBIS CMPK1 ZBED3 KRT82 IL27RA ADSL REEP4 DNMBP ZNF121 CORO7 SVBP GGCT ITGA6 ME3 SH3BGRL BCAS1 N4BP3 CHMP5 ABCB8
COMMD5 ZNF335 ZFAND6 ELP5 RPL36 RPS17 NAGK VMA12 RALGAPA1 NOAZFP EEF1D RYBP VWA5A ANKRD16 PMEL AP1M1 MMP14 SNX17 BET1 R3HDM1 PPP1R16A UBP1 SLC38A12 CDH2 HAUS5
SMG9 HLTF UBE2I CKAP5 SRP14 CPSF3 LMO7 ECE2 SLC16A3 EXOSC2 RABL3 TXLNG MAP3K7 PDSS1 KCNAB2 MYL12A TESC PFDN5 ACSL4 PIEZO2 SMARCD3 RGS3 CLCN5 PPA1 DTWD1
WDR7 SLC3A2 SDHA KIF5C EIF2B2 RP2 TNFRSF10A CBL LARP4 XRCC3 STAT6 PYM1 DECR2 XRN1 EPS8 LRG1 PSMB10 CREB5 SRC SRSF10 FRMPD3 MED1 CD82 RALA FMNL2
TKFC DNM1L EIF3C CBX4 TXNRD2 PTGES2 SYBU RASSF7 SCARB2 ASPSCR1 CBLB HECTD4 DNAJA1 UBE2Q1 TERF1 MNAT1 CDC20 ZFYVE1 AKR1C1 TNPO1 ZNF217 PSMA4 VCPIP1 GALE ABHD12
SNX21 MAPK6 XAB2 APOBEC3A PSMD2 PSMD7 ANAPC7 GTF2E1 RO60 JDP2 ULBP3 RILPL2 PRKCQ PIK3C2B PRKAB1 GFPT2 AP4M1 NAA30 ILF3 PCYOX1 TMEM179B NAPA ANP32A OIP5 SETD2
APOBR AP4E1 NDRG3 VASP URM1 RDH10 CUX1 NEK7 AP3S2 SH3BP2 GABPB1 RAB27A SAMD9 NR2C2AP KLK6 KHDRBS3 PLEKHO2 MOB3A AHR TSPAN4 GATAD2A YAE1 BANP KIF20A C1GALT1
SLC25A12 C2CD3 ZNF219 CLASRP SET RPL29 ARHGEF18 RANBP3 SH3KBP1 TSPAN1 PLEKHA1 HSD17B7 WDR47 ACSF3 AMOTL1 AQR ACAD9 CDC25B PRKD1 DGKH PTBP1 TIA1 ARID1B TPM1 GMPPB
CUL4B TBC1D8B NAXD AHNAK EIF4G1 FCHO1 SIRAL2 DNAJC24 FBXO28 TMEM165 MOGS PAFAH1B3 G3BP2 PDPK1 BLVRA RCE1 IFT140 PHIP METTL26 MDM2 SACK1F CBFB CEACAM1 SLC7A6 ZFAND3
PIGH ACOT7 PITHD1 H3C1 DUS1L RBP7 SNAP23 PICALM IL13RA1 SLC1A4 EIF1AX INPP1 DPP4 ARHGAP17 GLB1 SNAP29 ZNHIT3 DDR2 WDR35 PRMT5 FMNL3 STK10 SPTY2D1 ABCC3 GNPNAT1
STX2 RGN HSP90B2P TMCO6 POLR1D TMEM63B PIAS3 STEAP4 TRAPPC3 FKBP1A ALG6 MPV17L2 N4BP1 GMPPA CDC42SE1 TMEM126A RBM18 RABEP2 QPCTL TEX2 HLA-DMB C1GALT1C1 MMP2 PRG2 BPNT1
ERAL1 FGFR1 PXN HDAC2 HOOK1 BORCS5 FAHD2A PDLIM4 DOCK5 RBM28 CTDSPL GZF1 WDR26 CTAGE15 TSKU LIFR HLA-DRB1 GLS UCHL5 KIAA0930 SHPRH SLC35A1 ACBD3 VPS53 NQO2
CPTP PSMA8 ENTPD5 BARD1 MAGED2 TMPPE SURF4 HOOK3

Link: https://depmap.org/portal/cell_line/NIHOVCAR3_OVARY
